Macro
Homo sapiens, Enrichr library Pfam Domains 2019

Set type: genes whose proteins contain a domain or belong to a family
Resource: https://pfam.xfam.org/

Genes (9):
GDAP2, MACROD1, MACROD2, MACROH2A1, MACROH2A2, OARD1, PARP14, PARP15, PARP9
